Transcription factor: PAX6 (paired box 6)
Species: Homo sapiens
Database: ChEA3 tissue library, circulatory
Content: genes co-expressed with the factor in samples of this tissue

Co-expressed genes (300):
TFAP2C, TRIML2, MAP3K9, SHH, TUBA5P, FOXD2, SOCS2, KCNJ16, HOMER2, BAP1, NOG, KLC3, TTC19, LPIN3, NKX3-1, ARX, SCAND3, GCM1, SYT12, TAPBP, WNT3, SLC4A1, ZNF114, CTC-479C5.12, NUTF2,
FZD5, NR6A1, POLD3, PCDHA5, DLX6, CNOT9, RPS3AP46, KIF3B, NEK8, FKBP9P1, MED12L, MARCHF6, ARF6, RP11-480I12.9, KLHDC7A, CRB1, HTATSF1P1, RHOXF2B, RP5-928E24.4, SLITRK2, SLC25A48, DNAJA2, AC004386.4, AC073055.2, RP11-154D6.2,
LIN52, LYPD4, GJD2, EEF1A1P31, STK31, ARHGAP44, RP11-492D6.3, APOOL, Z97634.3, METTL2A, PITX1, CTD-2369P2.10, HMGN2P17, SIX3, LRRC4C, TBX6, ZNF688, MYO3B, FANCD2, GRM3, ABC13-47656900H15.1, TBR1, USP27X, ARID3A, RP11-113I24.1,
CIROZ, RP1-296G17.3, GGT6, SLITRK1, AC091493.1, SLC60A2P1, GRIN2A, PAQR7, FAM76A, SLC17A8, ARHGEF26, RPS13P2, OR9Q1, MIX23, RP11-354K4.1, PDZD7, AC013474.4, IFNL3P1, AC013470.8, BICDL2, ZDHHC8BP, PPIL6, AMER3, ZNF492, UBTFL11,
CELF5, CACNA1E, OR51E2, KB-1980E6.2, RP11-629F19.1, MARCKSL1P2, KAT7, METTL16, ABC7-42418200C9.1, HNF4A, LLNLF-187D8.1, MIXL1, RPL23AP87, UBTFL9, AC006509.7, PATJ, ANKRD36BP1, CRIPT, NMD3, ASIC2, ADD2, OPRK1, ZNF99, TTC22, FKBP1C,
SLC35F1, RIPPLY3, AARSD1, RND2, TTLL2, PER2, RP13-93L13.2, G6PC2, DPP6, PLAG1, AFMID, SLC25A45, CPEB1, WDR36, CICP27, TCF24, GBP1P1, CRIPTO3, AARS1P1, ABC12-47043100G14.2, ABHD17AP7, AC003958.6, AC004062.2, AC004866.1, AC005040.3,
AC005042.1, AC005176.1, AC005176.3, AC005178.1, AC005626.3, AC005741.2, AC005777.3, AC005794.1, AC006070.12, AC006133.7, AC006328.1, AC006328.9, AC006335.10, AC006390.4, AC006499.9, AC007115.3, AC007322.1, AC007322.3, AC007322.5, AC007742.3, AC007967.2, AC007967.4, AC008622.1, AC008641.1, AC008984.7,
AC009161.1, LINC03052, AC009237.6, AC009477.7, AC009480.4, AC009491.1, AC009892.2, AC009947.5, AC009969.1, AC010086.5, AC010141.1, AC010141.6, AC010141.8, AC010154.2, AC010518.2, AC010518.3, AC011233.2, AC011380.1, AC012005.2, AC012075.1, AC012363.1, AC013410.2, AC013442.1, AC015818.6, AC016734.1,
AC018696.4, AC018880.1, AC018902.1, AC019185.3, AC022210.1, AC023274.4, AC023274.6, AC024082.3, AC026449.1, AC027124.2, AC027124.3, AC053503.2, AC055866.1, AC062016.3, AC063956.1, AC063956.2, AC068287.1, AC069499.1, AC073130.2, AC073464.6, AC078974.2, AC087499.8, AC087651.1, AC090955.5, AC091069.1,
AC091304.1, AC092170.1, AC092601.1, AC092628.3, AC097463.2, AC097499.2, AC098784.1, AC103563.3, AC103563.6, AC104581.1, AC105009.1, AC106901.1, AC112719.1, AC114755.2, AC126407.1, AC127391.3, AC133104.2, AC136616.3, AC137675.1, AC138623.1, AC171558.2, ADAM20P3, AF196972.10, AF228730.5, AF238380.8,
AGPAT5P1, AL031601.4, AL049872.1, AL135842.1, AL138751.1, AL158839.1, AL162426.1, AL356135.1, AL591704.7, AL645922.1, AP000244.11, AP000350.8, AP000567.27, AP000648.3, AP000705.6, AP000859.4, AP001506.1, AP001888.1, AP006294.2, AP1B1P2, APOOP3, ARAFP1, ARAFP2, ARAFP3, ARL2BPP7,
ARL2BPP8, ARL5AP1, ATP5MC1P8, ATP6V0E1P4, B3GNT2P1, BCRP9, BNIP3P31, BOD1P2, BOLA3P1, BPY2DP, BRD9P1, BRK1P2, BRWD1P1, BRWD1P2, BTBD7P2, BTG4P1, BUB1P1, C1QL1P1, CDRT15P5, C2orf69P4, CALML5, CDY12P, CDY13P, CDY14P, CDY15P
